Organism: Homo sapiens
Source: miEAA, NPInter precursor

microRNAs (6):
- hsa-mir-122
- hsa-mir-150
- hsa-mir-196a-2
- hsa-mir-206
- hsa-mir-6838
- hsa-mir-98

microRNA set: APH1A
